# GO0016604 nuclear body

Organism: Rattus norvegicus
Source: miEAA, miRWalk GO mature

microRNAs (8):
rno-let-7a-5p rno-miR-18a-5p rno-miR-199a-5p rno-miR-30a-5p rno-miR-30b-5p rno-miR-30c-5p rno-miR-30d-5p rno-miR-30e-5p
